MPP7 (Homo sapiens): relations recorded in curated interaction databases

MPP7 interacts with ADAMTS1 (BioGRID) [PMID 33961781]; AMOT (IntAct/BioGRID) [PMID 16678097, 19615732, 24255178]; ANKS4B (BioGRID) [PMID 33961781]; ARF6 (BioGRID) [PMID 34079125]; ARHGAP17 (BioGRID) [PMID 35831314]; BTK (BioGRID) [PMID 26344197]; BTNL9 (BioGRID) [PMID 33961781]; C11orf52 (BioGRID) [PMID 34079125]; CADM4 (BioGRID) [PMID 33961781]; CAV1 (BioGRID) [PMID 34079125]; CDC42 (BioGRID) [PMID 31871319]; CDH1 (BioGRID) [PMID 25468996]; CFTR (IntAct) [PMID 36012204]; CXADR (BioGRID) [PMID 34079125]; CYSLTR2 (IntAct) [PMID 26617989]; DIRAS3 (BioGRID) [PMID 34079125]; DLGAP2 (BioGRID) [PMID 33961781]; DLGAP4 (IntAct/BioGRID) [PMID 32296183, 33961781]; DNAJC5 (BioGRID) [PMID 33957083]; DUSP10 (BioGRID) [PMID 28675297]; EBAG9 (BioGRID) [PMID 34079125]; EEF1AKMT3 (BioGRID) [PMID 33961781]; EFCAB11 (BioGRID) [PMID 33961781]; EFNB1 (BioGRID) [PMID 33961781]; EFNB3 (IntAct/BioGRID) [PMID 28514442, 33961781].
MPP7 interacts with EGFR (IntAct/BioGRID) [PMID 35384245]; EPB41L4A (BioGRID) [PMID 34079125]; EPHA7 (IntAct/BioGRID) [PMID 35384245]; ESR1 (IntAct/BioGRID) [PMID 31527615]; FGFR1 (IntAct/BioGRID) [PMID 35384245]; FLOT1 (BioGRID) [PMID 34079125]; GJA1 (BioGRID) [PMID 34079125]; GJD3 (BioGRID) [PMID 34079125]; GPRC5B (IntAct/BioGRID) [PMID 28514442, 33961781]; HDGFL2 (BioGRID) [PMID 33961781]; HRAS (IntAct/BioGRID) [PMID 30194290, 30639242]; HSBP1 (IntAct/BioGRID) [PMID 32296183]; INS (BioGRID) [PMID 32457219]; KCNA4 (BioGRID) [PMID 33961781]; KCNJ2 (IntAct) [PMID 32541000]; KIF14 (BioGRID) [PMID 31586073]; KIF1B (BioGRID) [PMID 29395067]; KIF26B (IntAct/BioGRID) [PMID 26496610]; KRAS (IntAct/BioGRID) [PMID 30194290, 30639242, 34079125]; LAMP1 (IntAct/BioGRID) [PMID 29568061, 34079125]; LAMTOR1 (BioGRID) [PMID 34079125]; LCK (BioGRID) [PMID 34079125]; LIN7A (IntAct/BioGRID) [PMID 24366813, 32296183]; LIN7B (IntAct/BioGRID) [PMID 32296183, 33961781]; LIN7C (IntAct/BioGRID) [PMID 26186194, 28514442, 32296183, 33961781].
MPP7 interacts with LYN (BioGRID) [PMID 34079125]; MAFB (BioGRID) [PMID 31822558]; MARCKS (BioGRID) [PMID 34079125]; MEIS2 (BioGRID) [PMID 33961781]; MTMR2 (BioGRID) [PMID 28675297]; MYSM1 (IntAct/BioGRID) [PMID 32296183]; NRAS (IntAct/BioGRID) [PMID 30194290, 34591642]; NTRK3 (IntAct/BioGRID) [PMID 35384245]; OCLN (BioGRID) [PMID 34079125]; OPALIN (BioGRID) [PMID 33961781]; PALS1 (BioGRID) [PMID 35831314]; PATJ (BioGRID) [PMID 35831314]; PHLPP1 (BioGRID) [PMID 33397691]; PTPN4 (IntAct/BioGRID) [PMID 27880917, 28330616]; RAB11A (BioGRID) [PMID 34079125]; RAB2A (BioGRID) [PMID 34079125]; RAB35 (BioGRID) [PMID 34079125]; RAC1 (BioGRID) [PMID 31871319]; RAC2 (BioGRID) [PMID 31871319]; RAC3 (BioGRID) [PMID 31871319]; RALBP1 (IntAct/BioGRID) [PMID 31980649]; RHOA (BioGRID) [PMID 31871319]; RHOB (BioGRID) [PMID 31871319, 34079125]; RHOC (BioGRID) [PMID 31871319]; RHOD (BioGRID) [PMID 31871319].
MPP7 interacts with RHOF (BioGRID) [PMID 31871319]; RHOG (BioGRID) [PMID 31871319]; RHOH (BioGRID) [PMID 31871319]; RHOJ (BioGRID) [PMID 31871319]; RHOQ (BioGRID) [PMID 31871319]; RHOU (BioGRID) [PMID 31871319]; RND1 (BioGRID) [PMID 31871319]; RND2 (BioGRID) [PMID 31871319]; RND3 (BioGRID) [PMID 31871319]; RNF146 (IntAct) [PMID 21799911]; RPS6KA2 (BioGRID) [PMID 31678930]; SLC25A41 (IntAct/BioGRID) [PMID 26186194, 28514442, 33961781]; SLC31A1 (BioGRID) [PMID 33961781]; SNX27 (BioGRID) [PMID 34315543]; STX6 (BioGRID) [PMID 34079125]; STX7 (BioGRID) [PMID 34079125]; TGOLN2 (IntAct/BioGRID) [PMID 29568061]; TMEM17 (IntAct/BioGRID) [PMID 26638075]; TRIM5 (IntAct/BioGRID) [PMID 32296183]; TRIM67 (BioGRID) [PMID 36215168]; WWC1 (BioGRID) [PMID 33961781]; ZFPL1 (BioGRID) [PMID 34079125]; ZNRD2 (BioGRID) [PMID 33961781]; ZRANB1 (BioGRID) [PMID 35944360].
MPP7 is in a complex with AMOT (CORUM) [PMID 16678097]; AMOTL1 (CORUM) [PMID 16678097]; AMOTL2 (CORUM) [PMID 16678097]; ARHGAP17 (CORUM) [PMID 16678097]; DLG1 (CORUM) [PMID 17237226]; LIN7A (CORUM) [PMID 17237226]; LIN7C (CORUM) [PMID 17237226]; MPDZ (CORUM) [PMID 16678097]; PALS1 (CORUM) [PMID 16678097]; PATJ (CORUM) [PMID 16678097].